# Mannosyl-glycoprotein N-acetylglucosaminyltransferases (MGAT)

Organism: Homo sapiens
Source: HGNC gene groups

Members (11):
MGAT3, MGAT5B, MGAT4C, MGAT4B, MGAT5, MGAT4EP, MGAT4A, MGAT2, MGAT1, MGAT4FP, MGAT4D

Identifier: HGNC group 435
Parent terms: subgroup of Glycosyltransferases
